Organism: Homo sapiens
Source: ChEA3, ARCHS4 co-expression library
Content: the 300 genes whose expression follows the factor's most closely across public RNA-seq samples

Co-expressed genes (300):
MNDA, FPR2, ADGRE3, VNN2, CXCR2, TNFRSF10C, TLR8, CEACAM3, FCGR3B, P2RY13, NCF2, CXCR1, ZDHHC18, MYO1F, GLT1D1, NFAM1, PROK2, FPR1, GCA, LILRB3, ADGRG3, LRRK2, NADK, HCK, ABTB1,
FFAR2, NAMPT, SIRPB1, RASGRP4, XPO6, CSF3R, TMEM154, SIGLEC5, EVI2B, RASSF2, ATG16L2, AQP9, ARRB2, LYN, JAML, NIBAN1, FRAT2, MMP25, SSH2, SIRPB2, HCG27, FAM157A, CR1, C5AR1, ADAM8,
FMNL1, PTAFR, CTSS, FRAT1, TLR1, WAS, SPI1, TLR4, LRRC25, ADGRE5, FGR, CYTH4, NCF1B, SMAP2, VASP, DYSF, IL6R, LILRA6, ICAM3, CLEC7A, GMIP, CFP, ALOX5, ARAP1, TLR6,
LILRA2, APOBEC3A, R3HDM4, CCR3, NCF1, NCF4, PLXNC1, DOK3, IL17RA, SORL1, DENND3, MEFV, NCF1C, LITAF, EFHD2, SECTM1, NBEAL2, HRH2, MGAM, CPPED1, LILRB2, DPEP2, PILRA, CHST15, NLRC4,
TXNIP, MCL1, SIGLEC14, ARHGAP30, GPSM3, SLC6A6, ITGAX, MSRB1, LILRA1, TRANK1, MEGF9, CYP4F3, CSF2RB, WIPF1, RNF149, SMCHD1, MOB3A, FGD3, ARHGAP27, S100A9, FGL2, SELL, SLC45A4, ADGRE2, NHSL2,
PLBD1, IFITM2, FCGR3A, LILRA5, PHOSPHO1, HLA-C, RIPOR2, HLA-E, SLC12A9, HLA-B, AKNA, KCNE3, YPEL3, HCLS1, THEMIS2, PPP1R18, CORO1A, PREX1, LSP1, SEC14L1, CLEC4E, PTPRJ, LCP1, RARA, OSCAR,
PADI4, ITGB2, TLR2, DOCK8, PLCB2, SLC25A37, FYB1, ARHGAP25, TNFRSF1B, PIK3CD, NLRP12, IGF2R, LRP10, LIMK2, IGSF6, ACSL1, ZBTB7B, MX2, SBNO2, RASSF3, CLEC4D, CCDC88B, STK10, MBOAT7, SHKBP1,
FCN1, SIGLEC9, STAT6, PTPRC, SLC12A6, GRK2, AP5B1, ARHGAP45, MAP3K3, HK3, CLEC12A, PRKCD, STK40, TRIM25, DDX60L, TREM1, ABCA7, HLA-A, RGS14, ELF4, FLOT2, TCIRG1, TECPR2, CSF2RBP1, STAT5B,
ADGRE1, ITM2B, CCR1, RIN3, GNAI2, ZNF467, LCP2, HCAR3, S1PR4, HCAR2, TNFRSF1A, PLEKHO2, GRK6, CMTM2, PGLYRP1, PTPN6, MPEG1, CD300LB, OR52K3P, NUMB, PSD4, BTN3A1, S100A8, STEAP4, LST1,
PBX2, APBB1IP, OXER1, EHBP1L1, TLE3, LFNG, NLRP6, NAIP, RPS6KA1, RXRA, NTNG2, TREML2, BST1, SIPA1, LAPTM5, B3GNT8, ALPL, RNF19B, LYST, PSTPIP1, TYROBP, SEMA4D, FOLR3, ZYX, SH3BP2,
UNC13D, CFLAR, OGFRL1, NOD2, DOCK2, ITGAM, RHOG, CASP1, TBXAS1, ARHGEF1, PHC2, PARVG, SAP25, GLIPR2, RGS19, SLC43A2, CSK, SIRPA, N4BP1, RNF24, DHX34, TFEB, AOAH, RAC2, RESF1,
APAF1, LILRA3, PPM1F, MCTP2, MAPK14, RAB43, IRF1, KLF2, SH3BP1, ARHGAP4, LIMD2, LRCH4, ADIPOR1, RASGRP2, BACH1, IMPDH1, TAGAP, PICALM, PTK2B, CD37, IQSEC1, PYGL, CD300LF, ARAP3, STX11

Transcription factor: MXD1 (MAX dimerization protein 1)
